unsaturated fatty acid biosynthetic process
Gallus gallus, Gene Ontology annotations

The chemical reactions and pathways resulting in the formation of an unsaturated fatty acid, any fatty acid containing one or more double bonds between carbon atoms.

Identifier: GO:0006636
Synonyms: unsaturated fatty acid anabolism; unsaturated fatty acid biosynthesis; unsaturated fatty acid formation; unsaturated fatty acid synthesis
Parent terms: is a fatty acid biosynthetic process; is a unsaturated fatty acid metabolic process
Child terms with annotated genes: prostanoid biosynthetic process (10)
Aspect: biological process
Evidence codes: IBA biological aspect of ancestor; IEA electronic annotation

Genes annotated directly (2):
- SCD5 (stearoyl-CoA desaturase 5): involved in, IBA; IEA
- SCD (stearoyl-CoA desaturase): involved in, IBA; IEA

Genes annotated directly: involved in, IEA (5):
- DECR2 (2,4-dienoyl-CoA reductase 2, peroxisomal)
- ELOVL2 (ELOVL fatty acid elongase 2)
- ELOVL4 (ELOVL fatty acid elongase 4)
- ELOVL6 (ELOVL fatty acid elongase 6)
- ELOVL7 (ELOVL fatty acid elongase 7)

Further genes annotated to more specific terms (10):
- PLA2G4A (phospholipase A2 group IVA)
- CD74 (CD74 molecule)
- TBXAS1 (thromboxane A synthase 1)
- PTGES3 (prostaglandin E synthase 3)
- PTGS1 (prostaglandin-endoperoxide synthase 1 (prostaglandin G/H synthase and cyclooxygenase))
- DAGLB (diacylglycerol lipase beta)
- PTGS2 (prostaglandin-endoperoxide synthase 2)
- PLA2G10 (phospholipase A2 group X)
- PTGES2 (prostaglandin E synthase 2)
- MIF (macrophage migration inhibitory factor)
